hsa00563 GlycosylphosphatidylinositolGPI anchor biosynthesis
Homo sapiens, miEAA, miRWalk Pathways mature

microRNAs (34):
hsa-let-7a-5p hsa-let-7b-5p hsa-let-7e-5p hsa-miR-1-3p hsa-miR-125b-5p hsa-miR-145-5p hsa-miR-149-5p hsa-miR-16-5p hsa-miR-17-5p hsa-miR-186-5p hsa-miR-192-5p hsa-miR-21-5p hsa-miR-215-5p hsa-miR-222-3p hsa-miR-26a-5p hsa-miR-26b-5p hsa-miR-29b-3p hsa-miR-3157-5p hsa-miR-320a-3p hsa-miR-326 hsa-miR-331-3p hsa-miR-335-5p hsa-miR-34a-5p hsa-miR-375-3p hsa-miR-505-3p
hsa-miR-590-3p hsa-miR-7-5p hsa-miR-744-5p hsa-miR-877-3p hsa-miR-9-5p hsa-miR-92a-3p hsa-miR-92b-3p hsa-miR-941 hsa-miR-98-5p
